CDAN1 (Homo sapiens): relations recorded in curated interaction databases

CDAN1 interacts with ACTN1 (BioGRID) [PMID 22863883]; ASF1A (IntAct/BioGRID) [PMID 22407294, 24981860, 26496610, 28514442, 33961781, 34079125]; ASF1B (IntAct/BioGRID) [PMID 17353931, 22407294, 24981860, 28514442, 33961781]; CABIN1 (BioGRID) [PMID 24981860]; CALML5 (BioGRID) [PMID 24981860]; CDIN1 (BioGRID) [PMID 24981860]; CSTA (BioGRID) [PMID 24981860]; DPPA4 (BioGRID) [PMID 26687479]; FABP5 (BioGRID) [PMID 24981860]; GADD45A (DIP) [PMID 10973963]; GADD45G (DIP) [PMID 11022036]; H3C1 (IntAct/BioGRID) [PMID 22407294, 24981860, 25281560]; H3C10 (IntAct/BioGRID) [PMID 22407294, 24981860, 25281560]; H3C11 (IntAct/BioGRID) [PMID 22407294, 24981860, 25281560]; H3C12 (IntAct/BioGRID) [PMID 22407294, 24981860, 25281560]; H3C2 (IntAct/BioGRID) [PMID 22407294, 24981860, 25281560]; H3C3 (IntAct/BioGRID) [PMID 22407294, 24981860, 25281560]; H3C4 (IntAct/BioGRID) [PMID 22407294, 24981860, 25281560]; H3C6 (IntAct/BioGRID) [PMID 22407294, 24981860, 25281560]; H3C7 (IntAct/BioGRID) [PMID 22407294, 24981860, 25281560]; H3C8 (IntAct/BioGRID) [PMID 22407294, 24981860, 25281560]; H4C1 (BioGRID) [PMID 24981860]; H4C11 (BioGRID) [PMID 24981860]; H4C12 (BioGRID) [PMID 24981860]; H4C13 (BioGRID) [PMID 24981860].
CDAN1 interacts with H4C14 (BioGRID) [PMID 24981860]; H4C15 (BioGRID) [PMID 24981860]; H4C16 (BioGRID) [PMID 24981860]; H4C2 (BioGRID) [PMID 24981860]; H4C3 (BioGRID) [PMID 24981860]; H4C4 (BioGRID) [PMID 24981860]; H4C5 (BioGRID) [PMID 24981860]; H4C6 (BioGRID) [PMID 24981860]; H4C8 (BioGRID) [PMID 24981860]; H4C9 (BioGRID) [PMID 24981860]; HAT1 (BioGRID) [PMID 24981860]; HIRA (BioGRID) [PMID 24981860]; IPO4 (IntAct/BioGRID) [PMID 22407294]; MAMDC2 (IntAct/BioGRID) [PMID 28514442, 33961781]; MCM2 (BioGRID) [PMID 24981860]; NANOG (BioGRID) [PMID 26687479]; NASP (BioGRID) [PMID 24981860]; PCGF1 (BioGRID) [PMID 26687479]; PCNA (DIP) [PMID 8861913, 9305916, 10930425, 11682605]; PDPK1 (IntAct/HPRD) [PMID 16169070]; POU5F1 (BioGRID) [PMID 26687479]; RBBP7 (BioGRID) [PMID 24981860]; RIF1 (BioGRID) [PMID 24981860]; S100A14 (BioGRID) [PMID 24981860]; SF3A3 (BioGRID) [PMID 22863883].
CDAN1 interacts with SPRR1B (BioGRID) [PMID 24981860]; TLK2 (BioGRID) [PMID 24981860]; TRIM67 (BioGRID) [PMID 36215168]; UBN1 (BioGRID) [PMID 24981860]; UBN2 (BioGRID) [PMID 24981860].
CDAN1 is in a complex with ASF1A (CORUM) [PMID 22407294]; H3C1 (CORUM) [PMID 22407294]; H3C10 (CORUM) [PMID 22407294]; H3C11 (CORUM) [PMID 22407294]; H3C12 (CORUM) [PMID 22407294]; H3C2 (CORUM) [PMID 22407294]; H3C3 (CORUM) [PMID 22407294]; H3C4 (CORUM) [PMID 22407294]; H3C6 (CORUM) [PMID 22407294]; H3C7 (CORUM) [PMID 22407294]; H3C8 (CORUM) [PMID 22407294]; H4C1 (CORUM) [PMID 22407294]; H4C11 (CORUM) [PMID 22407294]; H4C12 (CORUM) [PMID 22407294]; H4C13 (CORUM) [PMID 22407294]; H4C14 (CORUM) [PMID 22407294]; H4C15 (CORUM) [PMID 22407294]; H4C16 (CORUM) [PMID 22407294]; H4C2 (CORUM) [PMID 22407294]; H4C3 (CORUM) [PMID 22407294]; H4C4 (CORUM) [PMID 22407294]; H4C5 (CORUM) [PMID 22407294]; H4C6 (CORUM) [PMID 22407294]; H4C8 (CORUM) [PMID 22407294]; H4C9 (CORUM) [PMID 22407294].
CDAN1 is in a complex with IPO4 (CORUM) [PMID 22407294].